# NOBOX (NOBOX oogenesis homeobox)

Organism: Homo sapiens
Source: ChEA3 tissue library, breast
Content: genes co-expressed with the factor in samples of this tissue

Co-expressed genes (300):
NR5A1, SLC60A1, GALP, TRIM54, PRSS38, PDIA2, SAA3P, TMEM278, CD8B, SLC26A9, COL9A3, MRPL51P2, CTSLP4, KRT36, GUSBP8, QRICH2, MAGEA9, IGHV8-51-1, SLC30A3, OR5AO1P, XIRP1, IFNA17, OR4C16, GOLGA8F, KRT16P1,
RP11-451H23.2, AC079325.5, OR10G9, IGHV3-50, RPL7P40, SSU72L3, DNAJC5G, MLN, NOS2P2, TTC24, SMIM23, KRT16P3, SIGLEC16, RP11-109N23.1, CRYGA, RFPL4AP5, RP11-346J10.2, CPXCR1, DUSP12P1, AL591704.9, SPATA31A6, ARAFP1, SLC2AXP1, CDRT15P5, CTC-459F4.7,
HCG19P, RP11-524L6.3, CTB-83J4.3, AC009892.5, MTCL1P1, IL17A, RP11-101E5.2, RPL7L1P7, RP11-750I4.2, IGHVII-51-2, CEACAMP1, RTL3, ATP5PBP2, LINC00265-3P, AC024082.3, RP11-104D21.1, RP11-529O20.2, OR4B2P, NUTF2P2, SLC25A1P3, EIF4E2P1, RP11-107P7.2, POLD2P1, RP11-467P22.5, RP13-225O21.5,
ARHGAP9, TMPRSS11BNL, AC105052.1, OR4F8P, RP11-612J15.3, CTB-47B8.5, CER1, AC007253.1, CTD-2230M5.3, OR4C15, PHLDB3, VN1R34P, TRBV5-8, RP11-524L6.2, OR4A13P, UBL5P3, RP11-149P14.1, AC097359.2, BRD7P5, NUTF2P6, CENPVL3, PRSS44P, RP11-419N10.5, RP11-483E23.4, TFAP2E,
EIF4BP1, TRBV12-2, FAM86GP, RP11-60C6.5, RPSAP6, CCNL2P1, KRTAP13-5P, ACTN4P1, AC008984.5, RP11-61D1.3, CST8, RP11-656A10.1, EEF1GP6, CTCFL, ELOCP23, UTF1, RP11-448N11.1, CTD-2526L21.2, TPMTP4, RP3-388M5.8, SSU72L4, RP11-455J15.1, RP11-713P14.1, FERD3L, AKAP14,
POLR2J2, OR1AA1P, VN1R9P, RP11-983C2.1, OR2A15P, FOXS1, AC134915.1, HMGN2P41, OR52E3P, CTB-52I2.3, KRT18P60, AC004953.1, RP11-25J3.2, SLAMF6P1, RPL7P52, DEFB135, RP11-185N2.1, ANKRD34B, INCA1, RP11-169D4.3, ACP7, GOLGA8UP, INSYN2B, RP11-7G12.2, CTRC,
GOLGA8G, CTC-457E21.4, PRSS41, DEFA11P, RP11-82K18.2, SLC25A1P1, RP11-45P15.2, UNC93A, BCO1, RP11-493E3.2, OTOP1, VN1R8P, RP11-241N4.2, RETREG2, RP11-795H16.2, RP11-347H15.1, CTC-457E21.5, RP11-109N23.6, EMX1, RBMX2P1, GRM5, HNRNPA1P45, RP11-123M21.2, PSMA8, OR2J4P,
PRSS45P, RP11-701B6.1, KCNJ4, RP11-40H20.5, BIN2P2, RP11-98L5.4, AC083760.1, THPO, RPS10P21, RPL21P8, DACH2, SPATA31A7, PPP1R2C, RP11-1259L22.2, GS1-466O4.5, NAT8, TCL1B, CTD-3116E22.6, XXBAC-BPGBPG34I8.1, CH17-60O17.1, CACNA1S, TLCD5, RPL7P61, SPDYE7P, HNRNPA3P13,
ARL2BPP4, DEFB108C, RP5-890O15.3, PRSS42P, FOXN1, KLF8P1, ARRB2, RP11-327P2.7, NTN5, FAM187B, RP11-684B2.5, MTND1P22, HCFC2P1, KNDC1, RP11-476B13.2, RP11-272L13.2, RBMXP2, AC093698.1, OR11K1P, COL11A2, RPS15AP34, HMGB1P48, NTF6G, NPM1P28, IFNL3P1,
KRT8P1, RP11-144A16.3, RP11-229P13.27, AC005477.1, RP11-588H23.5, RP11-136I13.2, ZNF733P, CTD-2331H12.5, ADAM20, RP5-849H19.2, CTD-2021A8.3, CTD-2026D20.3, KIF6, RP11-479F13.1, RS1, OR10G4, RP11-134L4.2, ISL1, ZNF771, IGHV3-52, ELK1, CXXC1P1, FDPSP5, SAP18P1, HEXIM1,
RPLP0P11, RP11-429H5.1, FRMD1, RP3-432I18.1, HAPLN2, RP11-355K23B.1, RP11-346J10.3, PAICSP5, LY6G5C, RP11-74D3.2, RP11-132J14.3, AC092835.2, RP4-597N16.1, KCNG1, DCDC2C, TIMP4, JUND, LPA, HIGD1AP4, OPRL1, LCORL, SENP3, SPATA31D2P, GARIN5A, VWA2,
ATP5MGP4, ISX, OR1L4, TRBV10-1, RP11-101E19.7, TUB, MROH3P, SLC25A5P6, PRAMEF27, CPT1C, ALX3, RP11-706C16.13, ANKRD30BP3, RP1-232L24.2, APLNR, RP11-560O20.1, KIF26B, RP11-218C23.1, FAM86LP, LL0XNC01-39B3.1, RP11-107P7.6, TMT1AP1, DUX4L45, RP5-1121H13.1, RP11-1152B5.1
